CD3D
Homo sapiens, miEAA, miRTarBase mature

microRNAs (64):
- hsa-miR-6785-5p
- hsa-miR-1272
- hsa-miR-30c-2-3p
- hsa-miR-4786-5p
- hsa-miR-3160-5p
- hsa-miR-593-3p
- hsa-miR-6513-5p
- hsa-miR-10a-5p
- hsa-miR-3689a-3p
- hsa-miR-6740-5p
- hsa-miR-450a-1-3p
- hsa-miR-30b-3p
- hsa-miR-5588-3p
- hsa-miR-6895-3p
- hsa-miR-4640-5p
- hsa-miR-7977
- hsa-miR-6893-3p
- hsa-miR-3689c
- hsa-miR-3622b-5p
- hsa-miR-3913-5p
- hsa-miR-1228-3p
- hsa-miR-149-3p
- hsa-miR-339-5p
- hsa-miR-1273h-5p
- hsa-miR-4421
- hsa-miR-6732-3p
- hsa-miR-7106-5p
- hsa-miR-6508-3p
- hsa-miR-6724-5p
- hsa-miR-6799-5p
- hsa-miR-6818-3p
- hsa-miR-6849-3p
- hsa-miR-548c-3p
- hsa-miR-6779-5p
- hsa-miR-4284
- hsa-miR-616-5p
- hsa-miR-4755-3p
- hsa-miR-370-3p
- hsa-miR-383-3p
- hsa-miR-3689b-3p
- hsa-miR-3926
- hsa-miR-887-5p
- hsa-miR-4530
- hsa-miR-3180-5p
- hsa-miR-4645-5p
- hsa-miR-4726-5p
- hsa-miR-4673
- hsa-miR-6788-5p
- hsa-miR-2114-5p
- hsa-miR-342-3p
- hsa-miR-4684-5p
- hsa-miR-371b-5p
- hsa-miR-6773-5p
- hsa-miR-373-5p
- hsa-miR-372-5p
- hsa-miR-4728-5p
- hsa-miR-10b-5p
- hsa-miR-3122
- hsa-miR-6883-5p
- hsa-miR-5699-3p
- hsa-miR-24-3p
- hsa-miR-6780a-5p
- hsa-miR-30c-1-3p
- hsa-miR-548s
